Organism: Homo sapiens
Source: singleCellBase
Tissue: Eye or Liver

Markers, PMID 31980621 (7):
- C1QA (complement C1q A chain)
- C1QB (complement C1q B chain)
- C1QC (complement C1q C chain)
- CD14 (CD14 molecule)
- CD163 (CD163 molecule)
- CD68 (CD68 molecule)
- IL10 (interleukin 10)

Markers, PMID 31980621 (7):
C1QA, C1QB, C1QC, CD14, CD163, CD68, lack of M2 macrophage markers

Markers, PMID 31980621 (4):
- CD14 (CD14 molecule)
- CD163 (CD163 molecule)
- CD68 (CD68 molecule)
- MKI67 (marker of proliferation Ki-67)

Cell type: Macrophages, Eye or Liver
Subtypes: M2 macrophages; M1 macrophages; Mitotic macrophages
Papers: Single-cell analysis reveals new evolutionary complexity in uveal melanoma
